Organism: Homo sapiens
Source: ChEA3 tissue library, hematopoietic
Content: genes co-expressed with the factor in samples of this tissue

Co-expressed genes (300):
RP11-317F20.2 SAPCD2P4 ZNF337 ANKRD10 RP11-760D2.4 REXO2 GTF2IP6 IGKV2D-14 CTB-70D19.1 C1QTNF8 VN1R93P ATP6V1E2 SETP21 OTP RP11-316K19.3 NXF5 GTF2IP2 ERP27 MIX23P1 AC005017.2 RP11-631M21.7 RP11-281J9.1 GDI2P2 GOLGA3 AC079807.1
POGLUT2P1 AC004019.10 RPL23AP22 RP13-580B18.2 AP000349.1 AP000349.2 RAG1 GLUD1P2 SLC12A4 RBM45 NMBR GTF2IP22 RP1-28C20.1 ZNF91 CHST15 IGKV2-23 QRSL1 RAB33B AC007906.1 RP11-5P22.1 OR2AQ1P UTP3 NGLY1 ARGFXP1 ORC4
IFNA11P TRA2A ABCC11 GAB1 IFNA20P RP11-403N16.5 TPD52 TMPRSS11B RP11-256K9.1 HSPA2 KDM7A PARP11 MMP11 SESN1 OPN1MW UTRN MZB1 TSPAN33 YPEL5P3 ACTBP9 CTCF VPREB1 KLHL24 EFHC1 RP4-545C24.5
GALNT9 KRT18P41 GS1-388B5.5 CLEC2D RBM22P12 RP11-281P11.1 CYTH3 ADNP IGFL2 SV2C PCYT1A DMAC2L RGS17 H3-3B SEC63 AC104698.2 RP11-365O16.1 RP11-496H1.1 KRT18P49 CASP3P1 BRWD1P1 RP11-374M1.11 HERC2P9 HMHB1 ELF2
AP000705.8 RP11-622C24.1 APOA2 TMEM130 RP11-728C8.1 RNASE10 NCOA2 FGF22 HDIP1 IQCC PSMA2P3 ZNG1F TVP23BP1 RBISP2 EIF2AK3 FARP1 NPAP1P2 AC069513.1 GABPB1 RPL7P22 ARPP21 NPY ZNF101 CASZ1 TAPT1
ZNF725P NPY6RP USF1 GRM4 SIM1 RIMKLB EDEM1 AC104634.3 PPP1R42 RP11-493L12.6 CFL2 ATP1B3P1 GLI2 RP11-567O18.1 CCDC60 HNRNPH1 MRPL35P3 NAE1 ZNF92 LAMA1 DRC5 SLC8B1 NMRK1 RPSAP36 RP11-665E10.5
ZNF283 EIF4BP3 CD79B TYRO3 RP11-586D19.1 RPL7L1P4 ACTG1P19 H3-5 RPL7AP15 PRMT6 KRT15 VPREB3 VENTXP4 FIP1L1 MICAL3 SERINC5 DOCK7 ANKRD30BP2 RP11-1109M24.14 ASGR1 EIF4BP2 KLK7 STAC2 BTF3L4 CCDC24
SETP10 ZNF704 HYDIN GTF2IP3 GNAI3 LGSN ANO10 ACER1 C3 ODAD2 CHST6 ROCK1 BACH2 ACE PAK4 RP1-199H16.6 RPSAP2 GYG1P3 ACTBP1 ST8SIA3 INTS6 C1orf52 LRRD1 SLC38A2 CRIP1P2
RP5-928E24.4 FUT9 BCAM RP11-123C21.1 CFL1P1 CHRDL1 RP11-14I17.1 CLN5 DNAJB14 A1BG PAN3 C1QTNF2 GNG11 ACTBP7 AC023908.1 RP11-75L1.2 TMED5 MDM4 BUD31 NPFFR1 RBM39 SLC35D1 RGS9 RPL23AP44 RNF152
AC022182.2 ACYP1 PKN2 CLDN4 TRIM32 RP13-104F24.1 RP5-1073F15.1 PGAM1P7 OTUD7B PM20D2 ZNF605 RP11-611O2.3 HAAO RAB42 RP11-50O21.1 RGS13 BEND3P3 PRKN GSTM3 RP11-666A8.11 TCERG1L KCNH7 ZNF92P2 PHETA2 SLC28A2
UNC79 FGFR2 LRRC74BNL ZNF556 CTB-147C22.3 RP11-204M4.1 CIAO3 GYG1P1 RPS15AP27 WBP2NL TMED4 SMIM10L1 RP13-198D9.4 GUCY1A1 RP11-72H11.1 HLA-DMA ACTBP2 TMEM18 RP11-333E13.2 PSPN GRHL1 RPL31P56 ODR4 UGT8 LRIT2
PHYHD1 MCMDC2 GPSM1 PCDHGA8 RP11-98E6.1 PRR34 PRR27 KCNC2 ZBTB44 RP11-626K17.2 DRC3 RFTN2 NRF1 PCDHB13 DUSP26 MAGEB10 IGHVII-28-2 COL27A1 ADAM29 YWHAQP5 TRAPPC2B RPLP0P2 G6PC1 LONRF2 NUP88

Transcription factor: SMAD1 (SMAD family member 1)
